Phenotype: Decreased circulating androstenedione concentration
Species: Homo sapiens
Database: Human Phenotype Ontology gene annotations
Description: Reduced concentration of androstenedione in the blood circulation.
Identifier: HP:0033812
Parent terms: is a Abnormal circulating androstenedione concentration

Genes with this phenotype in their diseases (1):
- POR (cytochrome p450 oxidoreductase): Antley-Bixler syndrome with genital anomalies and disordered steroidogenesis (OMIM:201750, 1/3)
